Organism: Homo sapiens
Source: Gene Ontology annotations
Aspect: molecular function
Evidence codes: IDA direct assay; IEA electronic annotation; NAS non-traceable author statement

Genes annotated directly (1):
- SEPSECS (Sep (O-phosphoserine) tRNA:Sec (selenocysteine) tRNA synthase): enables, IDA PMID:17142313; IEA

Complexes and other annotated entities (1):
- SepSecS-tRNASec complex: enables, NAS PMID:19608919

GO term: O-phosphoseryl-tRNA(Sec) selenium transferase activity
Catalysis of the reaction: O-phospho-L-seryl-tRNA(Sec) + selenophosphate + H2O = L-selenocysteinyl-tRNA(Sec) + 2 phosphate.
Identifier: GO:0098621
Synonyms: O-phospho-L-seryl-tRNA(Sec):L-selenocysteinyl-tRNA synthase; O-phosphoseryl-tRNA:selenocysteinyl-tRNA synthase; phosphoseryl-selenocysteinyl-tRNA selenium transferase activity; SepSecS
Parent terms: is a selenotransferase activity; is a catalytic activity, acting on a tRNA
